# segigratinib

Organism: Homo sapiens
Source: Probes & Drugs

Targets (5):
- FGFR2 (fibroblast growth factor receptor 2): inhibitor; biochemical pActivity 8.89; cellular pActivity 8.89
- FGFR1 (fibroblast growth factor receptor 1): inhibitor; biochemical pActivity 9.3; cellular pActivity 9.3
- FGFR4 (fibroblast growth factor receptor 4): inhibitor; biochemical pActivity 7.29
- FGFR3 (fibroblast growth factor receptor 3): inhibitor; biochemical pActivity 8.44; cellular pActivity 8.44
- CSF1R (colony stimulating factor 1 receptor): inhibitor; biochemical pActivity 8.42
